GO term: glyceraldehyde-3-phosphate metabolic process
Species: Canis lupus familiaris
Database: Gene Ontology annotations
Description: The chemical reactions and pathways involving glyceraldehyde-3-phosphate, an important intermediate in glycolysis.
Identifier: GO:0019682
Synonyms: glyceraldehyde 3-phosphate metabolic process; glyceraldehyde 3-phosphate metabolism; glyceraldehyde-3-phosphate metabolism
Parent terms: is a aldehyde metabolic process; is a organophosphate metabolic process; is a carbohydrate derivative metabolic process
Child terms with annotated genes: pentose-phosphate shunt, non-oxidative branch (5); glyceraldehyde-3-phosphate biosynthetic process (4)
Aspect: biological process
Evidence codes: IEA electronic annotation

Genes annotated directly (2):
- TKT (transketolase): involved in, IEA
- TPI1 (triosephosphate isomerase 1): involved in, IEA

Further genes annotated to more specific terms (6):
- PCK1 (phosphoenolpyruvate carboxykinase 1)
- RPE (ribulose-5-phosphate-3-epimerase)
- RPIA (ribose 5-phosphate isomerase A)
- SHPK (sedoheptulokinase)
- SLC25A10 (solute carrier family 25 member 10)
- TALDO1 (transaldolase 1)
